Bone Density
Homo sapiens, Enrichr library DisGeNET

Set type: genes associated with a disease
Resource: https://www.disgenet.org

Genes (109):
AAGAB ABCF2 ADAMTS18 AMBRA1 AQP1 ARHGAP25 ATP5MC2 AXIN1 BDNF-AS CCDC170 CELF1 CEP112 CEP120 CKAP5 CLDN14 COLEC10 CPED1 CPN1 CPT1A CSTPP1 CYP19A1 DCDC1 DDB2 DDX23 DGKD
DGKZ DNM3 DRC3 DYNC1I1 ESR1 EYA4 FAM3C FARP1 FGFRL1 FMN2 FUBP3 GALNT3 GCKR GNG12-AS1 GPATCH1 HDAC5 HIC1 HOXC4 HOXC5 HOXC6 HROB IBSP IDUA IQCH JAG1
JAZF1 LDLRAD3 LEKR1 LINC00886 LINC02210-CRHR1 LINC02341 LINC02345 LRP4 LRP5 LSM12 MAPT MARK3 MED13L MEF2C MEF2C-AS1 MIMS1 MIR4713HG MPP3 MPP7 MYO15A NME8 PDXDC1 PKDCC PLCL1 PPP6R3
PSMD13 REEP5 RERE RIN3 RPS6KA5 RSPH14 RSPO3 RUNX2 SEM1 SLC8A1 SMAD9 SMARCD3 SMG6 SMOC1 SOX6 SP7 SPATS2 SPTBN1 SRP19 STK24 SUPT3H TCF7L1 TMEM135 TMEM263 TNFRSF11B
TNFSF11 TOM1L2 TSPAN12 TUBA1C USF3 WLS WNT16 WNT4 XKR9
